ZNF207 (zinc finger protein 207)
Homo sapiens, ChEA3 tissue library, ovary

Content: genes co-expressed with the factor in samples of this tissue

Co-expressed genes (300):
SUZ12, VAPA, SF3B1, UTP6, SRSF3, UBE2D3, CDC27, G3BP1, HNRNPH1, PPP2CA, CBX3, RPL19, PPP1CC, NUP54, FBXO28, WDR75, XRCC5, FAR1, API5, DDX5, CSNK2A1, EIF5, CEP20, RPAP3, SEH1L,
METTL4, HNRNPDL, CIBAR1, SNRNP48, DHX15, ACTL6A, ORC3, NOL11, BTBD1, CCNT2, USP14, CMTR2, SRSF1, MFF, SRP72, WDR43, CUL3, PTCD3, PSMD12, TSN, NAA50, LARP4, RP11-111K18.1, AFG3L2, DENR,
WDR89, G2E3, XRN2, ASNSD1, TCP1, ABCE1, XPO1, SMCHD1, PRKAA1, PALS2, CTDSPL2, ZC3H7A, ORMDL1, DIMT1, HSPD1, FANCL, ZMYM1, SEPTIN7, TBK1, AGFG1, MSH2, SMARCE1, BZW1, RHOT1, PTPN2,
MTERF3, HMGN2, PTGES3, HNRNPC, CGGBP1, RNMT, HSPA4, HSPA8, NIFK, SRSF10, ITCH, NAPG, SCYL2, GABPA, PPHLN1, DDX1, PNRC2, MTX3, RBM27, XRCC6, WDR33, AP1G1, INTS7, RAD21, RAP1B,
THOC1, GSPT1, CCT2, NBN, BLM, TMOD3, UBXN4, RSL1D1, DDX46, ZFP91, SLC35A5, PSMA1, RP3-468K18.6, CDC6, NUDT21, HEATR1, ISCA1, LRPPRC, MCTS2, CAB39, CEP57, NEMP1, PAK2, AMD1, RANP4,
RAB3GAP1, TASOR2, CAPRIN1, ZFR, BNIP2, CCT4, CYCS, RARS1, RBM39, IST1, NAE1, NUP155, SNRNP40, VPS35, KPNB1, TEFM, PIGW, GPATCH11, ORC2, NDC1, PSMG2, MTRR, FYTTD1, CSTF3, UBE2E3,
GDI2, UBE2A, OSGEPL1, PRIM2, ASF1A, CTD-2010I16.1, USP7, EIF4G2, ARMC1, FIGNL1, MRPS10, HSP90AB1, KHDRBS1, DESI2, CCNC, VMP1, SSB, COQ7, CALM2, MTRF1L, IPO7, GLO1, SLC25A36, OSBPL8, FOXN2,
POLR2B, CCNT1, U2SURP, PNO1, YES1, REV1, SRP9, RNF141, PRPF40A, STMN1P1, RPL6, NCBP2, RDH14, INTS14, FASTKD2, RAN, SEPTIN2, KPNA2, PRP4K, ATG12, CEBPZ, AP3B1, UTP20, RALBP1, RP11-529F4.1,
GPBP1, TMEM181, NDUFV2, DDX18, RP11-252I14.2, LYSMD3, SUPT16H, SPTY2D1, GTF2H3, UBE2V2, MTNAP1, SELENOI, EIF3H, MCMBP, PPIL1, TFAM, DSTNP1, HNRNPR, QKI, SPATS2L, BTAF1, OLA1, YTHDF2, SLC71A1, CDC23,
SSR1, TIA1, MYL12B, PKN2, ANKRD40, DDX42, RIMKLBP2, ZDHHC5, GUF1, LBR, HMGB1, MED1, SASS6, CCDC138, AC107081.1, ACTR2, BBS10, RAD17, TXNDC9, ZC3H11A, SRPK1, ARL8B, PRKDC, ZBTB1, SLC25A46,
RANBP9, TOMM20, PSMC6, TMEM230, FAM149B1, HAT1, MGME1, EIF3E, GGNBP2, EIF2S1, HMG20A, MCFD2, NUP153, NUP205, RNF138, SYNCRIP, TSLIG2, WDR12, EZR, GNPNAT1, NPM1, ELOCP19, DEGS1, RMP64, KDELR2,
RP5-1142J19.2, TWSG1, TPM3, PSMD1, CANX, UCHL5, PALS1, EXTL2, RP11-382D8.3, PHTF2, CEP192, FAM20B, AIDA, DARS1, DHX9, STARD7, SMARCAD1, POLR2M, EXOSC9, ANLN, UBTD2, PDCD6IP, AHCTF1, NAP1L1, UBE3A
